Organism: Homo sapiens
Source: DISEASES (Jensen lab), experiments channel; confidence from 1 to 5

Genes annotated directly: confidence 2, TIGA (141):
- PEX14 (peroxisomal biogenesis factor 14)
- EDN3 (endothelin 3)
- DRAXIN (dorsal inhibitory axon guidance protein)
- LY6G6F (lymphocyte antigen 6 family member G6F)
- SPI1 (Spi-1 proto-oncogene)
- TMEM205 (transmembrane protein 205)
- CCDC159 (coiled-coil domain containing 159)
- FIGN (fidgetin, microtubule severing factor)
- CIB4 (calcium and integrin binding family member 4)
- ULK3 (unc-51 like kinase 3)
- VWA7 (von Willebrand factor A domain containing 7)
- TAFA3 (TAFA chemokine like family member 3)
- NPR3 (natriuretic peptide receptor 3)
- CDKAL1 (CDKAL1 threonylcarbamoyladenosine tRNA methylthiotransferase)
- MSH5 (mutS homolog 5)
- CACNB2 (calcium voltage-gated channel auxiliary subunit beta 2)
- KCNK3 (potassium two pore domain channel subfamily K member 3)
- ZNF557 (zinc finger protein 557)
- MPIG6B (megakaryocyte and platelet inhibitory receptor G6b)
- HOXA4 (homeobox A4)
- NT5C2 (5'-nucleotidase, cytosolic II)
- GPANK1 (G-patch domain and ankyrin repeats 1)
- ABHD16A (abhydrolase domain containing 16A, phospholipase)
- ARHGEF18 (Rho/Rac guanine nucleotide exchange factor 18)
- BORCS7 (BLOC-1 related complex subunit 7)
- LY6G5C (lymphocyte antigen 6 family member G5C)
- TNNI2 (troponin I2, fast skeletal type)
- ELAVL3 (ELAV like RNA binding protein 3)
- HEXIM2 (HEXIM P-TEFb complex subunit 2)
- C6orf47 (chromosome 6 open reading frame 47)
- LSM2 (LSM2 homolog, U6 small nuclear RNA and mRNA degradation associated)
- FURIN (furin, paired basic amino acid cleaving enzyme)
- PHETA1 (PH domain containing endocytic trafficking adaptor 1)
- ADM (adrenomedullin)
- DDAH2 (DDAH family member 2, ADMA-independent)
- AGTRAP (angiotensin II receptor associated protein)
- LSP1 (lymphocyte specific protein 1)
- SLC35F6 (solute carrier family 35 member F6)
- FGF5 (fibroblast growth factor 5)
- TSPAN16 (tetraspanin 16)
- RAB3D (RAB3D, member RAS oncogene family)
- TBX4 (T-box transcription factor 4)
- CYP17A1 (cytochrome P450 family 17 subfamily A member 1)
- SLC39A12 (solute carrier family 39 member 12)
- CPLX3 (complexin 3)
- CACNA1D (calcium voltage-gated channel subunit alpha1 D)
- SUB1 (SUB1 regulator of transcription)
- MAN2A2 (mannosidase alpha class 2A member 2)
- RPEL1 (ribulose-5-phosphate-3-epimerase like 1)
- PLPPR2 (phospholipid phosphatase related 2)
- FES (FES proto-oncogene, tyrosine kinase)
- ATP2B1 (ATPase plasma membrane Ca2+ transporting 1)
- HOXA10 (homeobox A10)
- CHDH (choline dehydrogenase)
- TNNT3 (troponin T3, fast skeletal type)
- SYT8 (synaptotagmin 8)
- PRDM8 (PR/SET domain 8)
- PRC1 (protein regulator of cytokinesis 1)
- CASZ1 (castor zinc finger 1)
- NSUN6 (NOP2/Sun RNA methyltransferase 6)
- UNC45A (unc-45 myosin chaperone A)
- NMT1 (N-myristoyltransferase 1)
- ECSIT (ECSIT signaling integrator)
- CSNK2B (casein kinase 2 beta)
- MADD (MAP kinase activating death domain)
- CFAP299 (cilia and flagella associated protein 299)
- APOM (apolipoprotein M)
- HOXA9 (homeobox A9)
- MOV10 (Mov10 RNA helicase)
- AMPD3 (adenosine monophosphate deaminase 3)
- ST7L (suppression of tumorigenicity 7 like)
- LY6G6C (lymphocyte antigen 6 family member G6C)
- SBF2 (SET binding factor 2)
- INSR (insulin receptor)
- MYBPC3 (myosin binding protein C3)
- HOXA3 (homeobox A3)
- HEXIM1 (HEXIM P-TEFb complex subunit 1)
- RCCD1 (RCC1 domain containing 1)
- CTTNBP2NL (CTTNBP2 N-terminal like)
- CELF1 (CUGBP Elav-like family member 1)
- CUX2 (cut like homeobox 2)
- HOXA5 (homeobox A5)
- NPPA (natriuretic peptide A)
- GALNT4 (polypeptide N-acetylgalactosaminyltransferase 4)
- SLC39A8 (solute carrier family 39 member 8)
- EVX1 (even-skipped homeobox 1)
- FAM194C (family with sequence similarity 194 member C)
- HOXA2 (homeobox A2)
- ACBD4 (acyl-CoA binding domain containing 4)
- HDDC3 (HD domain containing 3)
- ODAD3 (outer dynein arm docking complex subunit 3)
- FGD5 (FYVE, RhoGEF and PH domain containing 5)
- SCAMP2 (secretory carrier membrane protein 2)
- ZNF653 (zinc finger protein 653)
- RHOC (ras homolog family member C)
- VARS1 (valyl-tRNA synthetase 1)
- SFXN2 (sideroflexin 2)
- MRPL23 (mitochondrial ribosomal protein L23)
- SWSAP1 (SWIM-type zinc finger 7 associated protein 1)
- LY6G6D (lymphocyte antigen 6 family member G6D)
- NPPB (natriuretic peptide B)
- BAG6 (BAG cochaperone 6)
- DCAKD (dephospho-CoA kinase domain containing)
- HOXA6 (homeobox A6)
- PRRC2A (proline rich coiled-coil 2A)
- TBX2 (T-box transcription factor 2)
- PLCD3 (phospholipase C delta 3)
- BCAS3 (BCAS3 microtubule associated cell migration factor)
- PLCE1 (phospholipase C epsilon 1)
- POC1B (POC1 centriolar protein B)
- CAPZA1 (capping actin protein of muscle Z-line subunit alpha 1)
- EPOR (erythropoietin receptor)
- AS3MT (arsenite methyltransferase)
- WNT2B (Wnt family member 2B)
- CSK (C-terminal Src kinase)
- C1orf167 (chromosome 1 open reading frame 167)
- ARHGAP42 (Rho GTPase activating protein 42)
- HSPA1L (heat shock protein family A (Hsp70) member 1 like)
- CNNM2 (cyclin and CBS domain divalent metal cation transport mediator 2)
- TSGA13 (testis specific 13)
- PPM1J (protein phosphatase, Mg2+/Mn2+ dependent 1J)
- HSPA1A (heat shock protein family A (Hsp70) member 1A)
- LMAN1L (lectin, mannose binding 1 like)
- CLCN6 (Cl-/H+ antiporter 6)
- HOXA11 (homeobox A11)
- BANK1 (B cell scaffold protein with ankyrin repeats 1)
- HOXA7 (homeobox A7)
- LY6G5B (lymphocyte antigen 6 family member G5B)
- CLIC1 (CLIC family member 1)
- HOXA13 (homeobox A13)
- PRKCSH (PRKCSH beta subunit of glucosidase II)
- CENPA (centromere protein A)
- BLM (BLM RecQ like helicase)
- INA (internexin neuronal intermediate filament protein alpha)
- C5orf67 (chromosome 5 putative open reading frame 67)
- MTHFR (methylenetetrahydrofolate reductase)
- NR2C2 (nuclear receptor subfamily 2 group C member 2)
- WBP1L (WW domain binding protein 1 like)
- KLF14 (KLF transcription factor 14)
- ZNF831 (zinc finger protein 831)
- RGL3 (ral guanine nucleotide dissociation stimulator like 3)

Genes annotated directly: confidence 1, TIGA (332):
ABCB8, ACHE, ACSM2A, ACSM5, ADRB1, AGAP3, AGBL2, AIF1, AJUBA, AKR1B1, AKR1B10, AKR1B15, ALDH2, ARFGAP2, ARHGAP10, ARHGAP31, ARHGEF16, ARID3C, ARMS2, ASH2L, ASIC1, ASIC3, ASIC5, ATG9B, ATP6V1G2,
ATXN2, B3GLCT, BAD, BAG4, BCAR1, C14orf93, C1D, C1QTNF4, C2, CABCOCO1, CAST, CATSPERZ, CCDC33, CCDC71L, CCDC88B, CCL19, CCL21, CCL27, CD164L2, CDC20, CDK5, CERS5, CFB, CFDP1, CNTFR,
COPG2, COX14, COX5A, CPAMD8, CPSF7, CSTPP1, CTRB1, CTRB2, CYP11A1, CYP11B1, CYP11B2, CYP1A1, CYP1A2, DCP2, DCPS, DCTN3, DDB2, DDHD2, DDX39B, DENND6B, DMRTA1, DNAAF10, DNAJC4, DNM1L, DNMT3A,
DTNB, DXO, EDC3, EHMT2, ELL, ELOVL1, EML6, ENHO, ENOSF1, ENPEP, EPHB4, ERAP1, ERAP2, ESRRA, FAM180B, FAM219B, FANCL, FASTK, FBRSL1, FCN3, FERMT3, FGD4, FKBP2, FNBP4, FOLH1,
FRMD3, GALNT9, GALT, GDF15, GML, GP2, GPD1, GPR137, GPR160, GPR3, GRM5, GUCY1A1, GUCY1B1, H1-1, H1-2, H1-4, H1-6, H2AC4, H2AC6, H2BC3, H2BC4, H2BC5, H2BC6, H3C1, H4C1,
H4C2, H4C3, H4C4, HAUS4, HAUS8, HDAC10, HECTD4, HERPUD2, HFE, HLA-B, HLA-C, HOXA1, HOXB1, HOXB2, HOXB3, HOXB4, HOXB5, HOXB6, HOXB7, HOXB8, HOXB9, HSF5, HSPA1B, HTRA1, HYI,
IFT20, IL11RA, INPP5A, IQCN, ISYNA1, JUND, KBTBD4, KCNH2, KCNK4, KIAA2013, KIRREL3, L2HGDH, L3MBTL4, LCORL, LIMA1, LRP10, LRRC10B, LRRC25, LRRC7, LSM1, LSM4, LST1, LTA, LTB, MACROD1,
MAP3K1, MAP3K6, MAP9, MAPK11, MAPK12, MAPKAPK5, MCC, MCCD1, MED8, MEGF6, MFN2, MICB, MMP14, MPI, MPL, MPO, MSX2, MTCH2, MUC3A, MYO9B, NAA25, NCOR2, NCR3, NDUFS3, NELFE,
NEU1, NFKBIL1, NHLRC2, NKX6-2, NOC3L, NOS3, NPTX1, NR1H3, NR3C2, NSD3, NUDT22, NUP160, ODAD2, OR4B1, OR4C3, OR4S1, OR4X1, OR4X2, PACSIN3, PCDH18, PDE3A, PDGFC, PDILT, PGPEP1, PHC3,
PHF24, PIK3CG, PLCB3, PLEKHA1, PLOD1, PLPP5, PLXNB2, PNO1, POGLUT1, POLDIP2, PPP1R14B, PPP3R1, PPP6R2, PRDM16, PRDX5, PRKAG2, PRMT5, PSMB5, PSMC3, PTPMT1, PTPRJ, RAPSN, RBM23, REM2, RFLNA,
RHEB, RNF43, RPP25, RPP25L, RPS6KA4, RPTOR, RSPO3, RXFP2, SAPCD1, SARM1, SAXO4, SCAMP5, SCARB1, SDHAF2, SEBOX, SELENOO, SEMA7A, SH2B3, SH3PXD2A, SIGMAR1, SKIC2, SLC12A9, SLC39A13, SLC44A4, SLC46A1,
SLC4A2, SLC4A7, SLCO1C1, SLK, SMARCD1, SOS2, SRRT, SSBP4, ST3GAL4, STAR, STIP1, STN1, STXBP5, SUPT4H1, SWAP70, SYT7, SYTL1, SZT2, TBX20, TIE1, TMEM116, TMEM222, TMEM39A, TMEM97, TMUB1,
TNF, TNFAIP1, TRABD, TRAFD1, TRIM38, TRIP6, TRMT112, TRPM7, TRPT1, TSPOAP1, TSSK1B, TUBGCP6, TYR, UBL7, UFSP1, UMOD, USE1, USP50, USP8, VCPKMT, VEGFB, VMA12, VRK2, VTN, WASF2,
WDTC1, WHR1, YES1, ZAN, ZBTB10, ZBTB12, ZNF423

Further genes annotated to more specific terms (19):
BRD2 C12orf42 CBLN2 COL11A2 CSMD3 DNAJC10 DUT FBN1 FGD2 HLA-DOA HLA-DPA1 HLA-DPB1 PDE1A PIM1 PKIA SLC24A5 TBC1D22B TMEM217 ZC2HC1A

Term: hypertension
An artery disease characterized by chronic elevated blood pressure in the arteries.
Identifier: DOID:10763
Synonyms: high blood pressure; high blood pressures; HTN; hyperpiesia; vascular hypertensive disorder
Parent terms: is a artery disease
Child terms with annotated genes: pulmonary hypertension (19)
